# embryonic hindgut morphogenesis

Organism: Homo sapiens
Source: Gene Ontology annotations
Aspect: biological process
Evidence codes: IEA electronic annotation; ISS sequence or structural similarity

The process in which the anatomical structures of the hindgut are generated and organized, during the embryonic phase.

Genes annotated directly (3):
- DACT1 (dishevelled binding antagonist of beta catenin 1): involved in, ISS; IEA
- HOXA13 (homeobox A13): involved in, IEA
- HOXD13 (homeobox D13): involved in, IEA

Identifier: GO:0048619
Parent terms: is a embryonic morphogenesis; part of hindgut morphogenesis
